microRNA set: BPY2
Species: Homo sapiens
Database: miEAA, miRTarBase mature

microRNAs (1):
hsa-miR-335-5p
